Organism: Homo sapiens
Source: Harmonizome dataset COSMIC Cell Line Gene Mutation Profiles
Set type: cell line
Association: gene-cell line associations by mutation of gene in cell line
Measurement: gene mutation by data aggregation

Genes (835):
AASS, ABCA1, ABCA8, ABCB7, ABCC4, ABCD1, ABR, ACE, ACOT11, ACSM2A, ACTL8, ACTR1B, ADAMTS6, ADAMTSL2, ADARB2, ADCK2, ADCY4, ADCY9, ADGRB2, ADGRE3, ADH1B, ADRA2A, AGBL4, AGPAT2, AHCYL1,
AHSA1, AIFM2, AK7, AKAP12, AKAP13, AKAP3, AKR1A1, AKT3, ALAS2, ALKBH7, ALPK1, ALPP, ALS2CL, ANAPC16, ANGPT1, ANGPTL5, ANGPTL6, ANK2, ANK3, ANKFN1, ANKRD18B, ANO7, AP4B1, APC, APEH,
APLF, AQR, ARAP2, ARC, ARFGEF3, ARHGAP28, ARHGAP40, ARHGEF11, ARHGEF26, ARID1A, ARID5A, ARMC1, ARMC3, ARMC9, ARMCX1, ASB13, ASB17, ASCC3, ASPRV1, ATF6, ATF7IP, ATM, ATMIN, ATOH1, ATOSB,
ATP11B, ATP1A4, ATP2B3, ATP8A2, ATXN1, ATXN7L1, B4GALNT2, BAAT, BAZ2B, BCKDHA, BCL11B, BCL2A1, BCO2, BDP1, BMS1, BOLA3, BRD8, BRWD1, BTBD8, BUB1B, C4A, C4B, CA3, CACNG8, CAD,
CADPS2, CAPN8, CAST, CBX8, CC2D1B, CC2D2A, CCDC102B, CCDC141, CCDC39, CCDC74A, CCDC82, CCDC87, CCKAR, CCL1, CCNB2, CCNT2, CCNYL2, CCS, CD2BP2, CD8B, CD99L2, CDAN1, CDC25B, CDH9, CDK15,
CDK20, CDK5RAP2, CDX2, CEACAM1, CENPE, CEP126, CEP290, CERCAM, CFAP45, CHFR, CHI3L1, CHIA, CHM, CHORDC1, CHRDL1, CHRNG, CHST8, CHUK, CIAO3, CILP2, CKAP2, CLCN7, CLCNKB, CLIP3, CLPB,
CLPTM1L, CLRN1, CMYA5, COBLL1, COG2, COL11A1, COL11A2, COL25A1, COL7A1, CPEB1, CPNE5, CPNE8, CPSF1, CPSF6, CR1L, CRHR2, CRYBG1, CRYGD, CRYM, CSMD3, CSPP1, CSRNP2, CTDP1, CTSD, CTU2,
CUL2, CUL4B, CUX1, CWF19L2, CYP26B1, CYP4B1, DBH, DCAF15, DCLK3, DCTPP1, DDX60L, DENND2B, DEPDC1B, DGCR2, DHX34, DHX38, DISP1, DLG2, DNAAF1, DNAH12, DNAH2, DNAH5, DNAH7, DNAH9, DNAI3,
DNAJB5, DNAJC1, DOCK10, DOCK2, DOCK9, DPCD, DPEP1, DRC1, DROSHA, DSC2, DSCAM, DSPP, DST, DTX1, DUOX1, DUSP7, DYNC1H1, ECPAS, EDIL3, EEF1A2, EEF1G, EIF3D, EIF3G, EIPR1, EMC1,
EML1, ENC1, EP300, EPB41L4A, EPC2, EPCAM, EPHA8, EPOR, EPPK1, EPSTI1, ERC1, EXOC3, EXOC3L1, FAM131A, FAM135A, FAM47B, FAM47C, FAM90A1, FANCD2, FANCI, FANK1, FARP1, FAT1, FAT2, FAT3,
FAT4, FBLN2, FBLN5, FBXL6, FBXO17, FBXW7, FCGR2A, FCN2, FCRL1, FGB, FGFR2, FKBP10, FKBPL, FLG, FLT3, FLVCR2, FMN1, FMN2, FMO3, FMR1, FN1, FNBP1, FOXC1, FRMD7, FRMPD3,
FRMPD4, FRRS1, FSD1L, FSIP2, FTSJ3, FUS, FZD3, GABRP, GABRQ, GABRR1, GAD1, GAL3ST4, GALNT7, GANC, GBP6, GLB1L, GLG1, GLYATL2, GMEB1, GNAI1, GNE, GOLGA6C, GOLGA8EP, GPR3, GPR34,
GPR87, GRAMD1B, GRIK1, GRN, GSDMA, GTF3C3, GUCY2F, H3C2, HACL2, HAS2, HAS3, HASPIN, HAUS7, HCN4, HDAC10, HDAC3, HDAC4, HEMK2, HERC2, HIC2, HLA-A, HLA-DMA, HLTF, HMGB1P1, HNRNPC,
HNRNPDL, HOMER1, HOXA2, HOXA6, HOXB2, HS3ST3A1, HSF1, HSP90AB1, HTATIP2, HTR5A, HYDIN, IDO2, IFFO2, IFITM3, IFNA21, IL17RB, IL1RAPL1, IL23R, IL36R, IMPG2, ING1, INPP4B, INSRR, IQCE, IQGAP3,
IRGQ, IRS4, IRX4, IRX6, ITGA8, ITGAL, ITIH5, ITPK1, KALRN, KANSL1, KAT6A, KCND2, KCNH6, KCNJ2, KCNK13, KCTD16, KDM5C, KDM6B, KDM8, KIAA0753, KIAA1614, KIAA1671, KIDINS220, KIF1B, KIFC3,
KIRREL1, KLHDC4, KLHDC7B, KLHL26, KNTC1, KPNA5, KPNA6, KPNB1, KRT15, KRT33B, KRT36, KRT72, KRTAP13-4, KRTAP4-1, KRTAP4-2, KRTCAP3, LALBA, LAMA2, LAPTM4B, LARP6, LARS1, LAYN, LCA5L, LHX2, LIM2,
LIMA1, LIMK2, LINC00470, LINGO4, LMBR1L, LNPK, LOC81691, LOXHD1, LPIN2, LRFN1, LRP2, LRPPRC, LRRC1, LSM1, LTBP1, LZTR1, MACF1, MAGEA3, MAGEC3, MAGI1, MALT1, MANBA, MAP1B, MAP2K1, MAPKAPK3,
MARCHF3, MASP2, MASTL, MBD2, MCAM, MCTP2, MDGA2, MED13L, MEF2D, MEGF6, MEI1, MGAM, MGLL, MIA3, MICB, MMP14, MMUT, MOCS1, MON2, MPP3, MPPE1, MPZL2, MRAP2, MRGPRD, MROH7,
MRPL16, MSH3, MSLN, MTAP, MTMR2, MTMR3, MTR, MUC16, MUC19, MUS81, MVK, MYH11, MYO10, MYO3B, MYO7B, MYORG, NAALADL2, NADSYN1, NBAS, NBEA, NBEAL1, NBEAL2, NCAM1, NCKAP1L, NCOA1,
NCOA3, NDUFA7, NEB, NEK3, NEXMIF, NF1, NFATC3, NFKB2, NHS, NKX2-1, NLRC3, NOCT, NOTCH2, NPAS4, NPHP4, NPR2, NRBF2, NRG1, NRIP1, NRN1L, NT5DC2, NUDT22, NUP160, NUP210, NUP214,
NUP54, NXF3, OGFRL1, ONECUT2, OPA1, OR12D2, OR13J1, OR2B3, OR2F1, OR2L3, OR2W1, OR4A13P, OR4C15, OR4K15, OR51L1, OR52I1, OR52N1, OR5AC2, OR7G1, ORC1, ORC2, OSM, OTUD3, PABPC1L, PACS1,
PAGE4, PAGE5, PARP4, PASK, PATE2, PCDHA6, PCDHB18P, PCDHB7, PCDHGA5, PCDHGA8, PCDHGC5, PCLO, PCNX2, PCYOX1L, PCYT2, PDE6A, PDE6B, PDZD2, PFKP, PGAP6, PGF, PHEX, PHF20, PHF20L1, PHF3,
PHIP, PHKA1, PHKA2, PHOX2B, PHRF1, PHTF1, PI4KA, PIGN, PIGR, PIK3CA, PIM1, PKHD1, PKHD1L1, PKM, PKP3, PLAT, PLCB4, PLEKHN1, PLP1, PLXNA1, PLXNB2, PM20D1, PNRC1, POLD1, POLI,
POPDC1, POSTN, POTEF, POU3F1, PPFIA2, PPFIA4, PPFIBP1, PPFIBP2, PPHLN1, PPP1R12C, PPP1R3A, PPP2R2A, PPP2R5A, PRAG1, PRDM9, PREX2, PROKR1, PRR14, PRR14L, PRRC2B, PRRT2, PRTG, PSKH1, PSMC2, PTDSS1,
PTGER4, PTPRS, PUS10, PWWP3B, PXDNL, PYCARD, RAB28, RAB3IP, RALGAPA2, RAMP1, RANBP17, RANBP3L, RASAL3, RASGRF1, RBM43, RBM47, RBMXL2, RFFL, RFPL4A, RFX6, RGS12, RHPN2, RIMS2, RNASEL, RNF2,
RNH1, ROS1, RPS27, RPTOR, RTP4, RXFP2, RYR2, SAE1, SAFB, SAFB2, SALL3, SARS2, SART3, SCAF4, SCN1A, SCNN1B, SEC16A, SELENBP1, SEMG1, SENP6, SERBP1, SERPINB5, SERPINB7, SF1, SHB,
SHKBP1, SI, SIK1, SIMC1, SIPA1L3, SIRAL1, SIRPA, SKIC3, SLC12A2, SLC12A9, SLC18A1, SLC24A3, SLC25A17, SLC26A1, SLC2A2, SLC2A5, SLC35F5, SLC46A3, SLC6A6, SLC9A3, SLC9A7, SLMAP, SMARCC1, SMARCC2, SMC1B,
SMG1, SMG5, SMG7, SMTNL1, SNAP47, SND1, SNRK, SNRPD3, SNX32, SOS2, SPATA1, SPATA21, SPECC1L, SPP2, SRRM4, SSC5D, STAB2, STAG2, STRA6, STX4, SYNE1, SYNPO2L, SYTL5, TAF15, TAF2,
TAF5, TAF7, TAL1, TAOK2, TBC1D17, TBC1D9, TBCCD1, TCEA3, TCEANC2, TCF7L2, TDP1, TDRD9, TDRKH, TEAD3, TEDDM1, TENM4, TET1, TFAP2C, THADA, THBS2, THOC1, TIGD7, TJP1, TLN1, TLN2,
TLR10, TM9SF1, TMED6, TMEM135, TMEM175, TMEM185A, TMEM94, TMOD3, TMSB10, TNFSF11, TNNI2, TNNI3K, TNPO1, TNS1, TNS2, TOM1L2, TOPBP1, TOR2A, TP53, TP53TG5, TP63, TRANK1, TREML2, TRIB2, TRIP12,
TRMT61B, TRPA1, TSHZ3, TTBK2, TTN, TUFM, TUT7, TYK2, TYRO3, UBE2O, UBE4B, UBOX5, UBR1, UBTF, UFL1, UNC13C, UNC50, UNC80, UNC93B6, UPF3B, UQCRC1, USP16, USP20, USP25, USP26,
USP29, USP33, VASH2, VAT1L, VIPAS39, VOPP1, VPS13D, VPS54, VPS8, WDHD1, WDR35, WDR44, WDR49, WDR75, WNK1, WNK3, WRNIP1, WWP2, YIF1A, YIPF4, ZBTB1, ZBTB17, ZBTB21, ZBTB22, ZC3H7B,
ZFHX3, ZFHX4, ZFYVE1, ZFYVE26, ZIM3, ZMYM6, ZNF135, ZNF165, ZNF208, ZNF233, ZNF250, ZNF257, ZNF281, ZNF30, ZNF334, ZNF337, ZNF354A, ZNF394, ZNF462, ZNF474, ZNF502, ZNF510, ZNF513, ZNF540, ZNF574,
ZNF610, ZNF639, ZNF692, ZNF697, ZNF77, ZNF791, ZNF831, ZNF879, ZP2, ZSCAN5A

Gene set: SK-OV-3
